Gene set: XCL1
Species: Homo sapiens
Database: Harmonizome dataset Guide to Pharmacology Protein Ligands of Receptors
Description: chemokine (C motif) ligand 1. This antimicrobial gene encodes a member of the chemokine superfamily. Chemokines function in inflammatory and immunological responses, inducing leukocyte migration and activation. The encoded protein is a member of the C-chemokine subfamily, retaining only two of four cysteines conserved in other chemokines, and is thought to be specifically chemotactic for T cells. This gene and a closely related family member are located on the long arm of chromosome 1. [provided by RefSeq, Sep 2014] (NCBI Entrez Gene Database, 6375)
Link: http://www.guidetopharmacology.org/GRAC/LigandDisplayForward?ligandId=6375
Set type: ligand (protein)
Association: receptor-ligand (protein) associations by expert curation
Measurement: association by literature curation

Genes (1):
XCR1
